Organism: Xenopus laevis
Source: Gene Ontology annotations
Aspect: biological process
Evidence codes: IEA electronic annotation; ISS sequence or structural similarity

Genes annotated directly (1):
- tph1.L (tryptophan hydroxylase 1 L homeolog): acts upstream of or within, IEA; ISS

GO term: serotonin biosynthetic process
The chemical reactions and pathways resulting in the formation of serotonin (5-hydroxytryptamine), a monoamine neurotransmitter occurring in the peripheral and central nervous systems, also having hormonal properties.
Identifier: GO:0042427
Synonyms: serotonin anabolism; serotonin biosynthesis; serotonin formation; serotonin synthesis
Parent terms: is a serotonin metabolic process; is a indole-containing compound biosynthetic process; is a phenol-containing compound biosynthetic process; is a primary amino compound biosynthetic process
